# Usher syndrome type 3B

Organism: Rattus norvegicus
Source: Alliance of Genome Resources disease annotations
Evidence codes: IEA electronic annotation

An Usher syndrome type 3 that has material basis in homozygous mutation in the HARS gene on chromosome 5q31.

Associated genes (3):
- Hars2 (histidyl-tRNA synthetase 2, mitochondrial): implicated via orthology, IEA based on HTS1 (Sce)
- Hars1 (histidyl-tRNA synthetase 1): implicated via orthology, IEA based on HARS1 (Hsa), HTS1 (Sce)
- Zmat2 (zinc finger, matrin type 2): implicated via orthology, IEA based on HTS1 (Sce)

Identifier: DOID:0110842
Synonyms: USH3B; Usher Syndrome, Type IIIB
Parent terms: is a Usher syndrome type 3
